Transcription factor: ATOH1 (atonal bHLH transcription factor 1)
Species: Homo sapiens
Database: ChEA3, Enrichr query co-occurrence library
Content: the 300 genes that most often appear with the factor in gene lists submitted for enrichment analysis

Co-occurring genes (296):
INSM1, KLF4, SATB2, MECOM, VSIG2, FOS, FOXA1, CDX2, SLC6A2, TINAGL1, PROX1, LGALSL, MAFB, SOX9, CXCR4, EGR1, ISL1, PITX2, AURKB, GFI1, PAX6, MRTFA, RUNX1T1, EFNA5, BDNF,
FZD9, DACH1, PCDH8, NPPC, PAX7, MAF, CDH19, POU4F3, NCOA3, CXCL10, NR2F2, CACNA1A, ASCL1, NTRK2, FOXA2, FGFR2, BCL11B, PTP4A3, SP5, DPYSL2, FOXQ1, BMP2, NR5A2, ESRRG, S100G,
PAX2, PLPPR3, IHH, OSER1, ADRA2A, MEIS2, BHLHE40, GATA3, DLEC1, NR4A2, TOX, HOOK2, ID4, EPHA7, PROM1, ZFHX3, OLIG3, ONECUT2, HOOK1, ADGRL3, CADPS2, MSX2, ESR1, LHFPL3, CCN2,
DPP10, EN1, TBX3, EOMES, FZR1, NEUROG3, BCL11A, KIT, CEBPD, ZIC1, CHGA, DDR2, NEUROG2, NR3C2, LMX1A, BARHL2, EGLN3, PRDM16, JAG1, HOXB13, NRN1, CELSR1, BTG2, RGS18, CHGB,
SOX2, GRID2, ASCL2, BARHL1, ZBTB16, PPARG, CCND2, RUNX1, NEUROD1, DLL1, MME, LPAR1, SGK1, SOX11, MEIS1, EBF1, TWIST1, ALX4, FGFR3, PCDH7, CBLN1, TCF21, TRPM2, FLRT2, EBF2,
FOXD3, ETV1, POU4F1, CHD6, ID1, RASD2, SFRP2, CDH11, SMOC2, UNC5D, FBXO32, LEF1, LGR5, SIX1, ERBB4, CHEK2, DDIT4, ROBO1, PCDH1, EPHA4, FCGBP, GADD45G, GATA4, CTNND2, OTX1,
LMX1B, CHD7, POU3F2, MNX1, PDZRN3, OLFM4, SIM2, LHX2, HEPACAM2, NR2F1, RBFOX1, CDKN1A, CCN1, CASZ1, SPOCK1, SOX4, GBX2, EN2, ADGRV1, ATP8A2, KLF5, HES6, ATF3, BMP7, TBX15,
NFIB, TAC1, ONECUT1, EYA4, LGALS12, BMP4, BCL6, SGPP2, CDKN2B, EGR2, NPAS3, GFRA1, TFAP2A, SLIT2, FOXP1, IRX3, IRX1, OTX2, SCIN, EYA1, TMEFF2, DLX2, CREB3L1, CA2, SHH,
FOSL2, IGF2, EFNB2, FEZF2, HHAT, LRP1B, SEMA6D, MYB, FOXG1, THBS2, PSAT1, KCNJ3, CYP26B1, FOXD1, FGF9, ALX1, GRID1, TFF3, ESRP1, DMRTA2, SLC4A4, PHOX2B, DUSP6, TFAP2C, HOXD13,
JUN, CDKN1C, TSPAN8, SP8, GLI2, GAD2, NRXN3, HDAC9, FOXC1, GATA6, CYP26A1, RPRM, LHX8, NFIA, TNC, PRDM1, BARX1, PCSK1, ADCY8, LRRTM1, ISL2, ARRDC3, SHISA2, GATD3, CDX1,
PTPRN2, LHX3, ESPN, CAMK2N1, PDGFRA, FOXP2, UBA2, WNT1, ROBO2, BRINP3, NLRP6, EVX1, SALL3, GDF15, NR5A1, RAP1GAP, HAND2, CADM1, TFAP2B, SOX17, PAX5, ID3, MSX1, EBF3, SOX1,
MYC, APP, NPNT, MOCOS, OPCML, PLA2G4A, ATP8A1, EPAS1, NEURL1B, TFCP2L1, LRIG1, CDH4, EYA2, PPARGC1A, BARX2, EPHB1, WWC1, AGR2, EGR3, FUT9, RELN
